# positive regulation of striated muscle contraction

Organism: Xenopus tropicalis
Source: Gene Ontology annotations
Aspect: biological process
Evidence codes: IEA electronic annotation

Any process that activates or increases the frequency, rate or extent of striated muscle contraction.

Genes annotated directly (2):
- obscn (obscurin, cytoskeletal calmodulin and titin-interacting RhoGEF): acts upstream of or within, IEA
- ttn (titin): acts upstream of or within, IEA

Identifier: GO:0045989
Synonyms: up regulation of striated muscle contraction; up-regulation of striated muscle contraction; upregulation of striated muscle contraction
Parent terms: is a regulation of striated muscle contraction; is a positive regulation of muscle contraction
Regulates: positively regulates striated muscle contraction
